Disease: Menkes disease
Species: Mus musculus
Database: Alliance of Genome Resources disease annotations
Description: An inherited disorder of copper metabolism transmitted as an X-linked trait and characterized by the infantile onset of HYPOTHERMIA, feeding difficulties, hypotonia, SEIZURES, bony deformities, pili torti (twisted hair), and severely impaired intellectual development. Defective copper transport across plasma and endoplasmic reticulum membranes results in copper being unavailable for the synthesis of several copper containing enzymes, including PROTEIN-LYSINE 6-OXIDASE; CERULOPLASMIN; and SUPEROXIDE DISMUTASE. Pathologic changes include defects in arterial elastin, neuronal loss, and gliosis. (From Menkes, Textbook of Child Neurology, 5th ed, p125)
Identifier: DOID:1838
Synonyms: congenital hypocupremia; congenital hypocupremias; copper transport disease; kinky hair disease; kinky hair diseases; kinky hair syndrome
Parent terms: is a syndrome; is a hair disease; is a metal metabolism disorder; is a Metabolic Brain Diseases, Inborn; is a X-Linked Intellectual Developmental Disorders
Evidence codes: IEA electronic annotation; TAS traceable author statement

Associated genes (5):
- Btrc (beta-transducin repeat containing protein): implicated via orthology, IEA based on slmb (Dme)
- Lox (lysyl oxidase): implicated, TAS (Lox<tm1Ikh>) PMID:12473682 | implicated via orthology, IEA based on LOX (Hsa)
- Fbxw11 (F-box and WD-40 domain protein 11): implicated via orthology, IEA based on slmb (Dme)
- Atp7b (ATPase, copper transporting, beta polypeptide): implicated via orthology, IEA based on ATP7 (Dme), CCC2 (Sce), cua-1 (Cel)
- Atp7a (ATPase, copper transporting, alpha polypeptide): implicated, TAS (Atp7a<Mo>) PMID:13103353; TAS (Atp7a<Mo-Tohm>) PMID:16338116; TAS (Atp7a<Mo-vbr>) PMID:10098864; 6 more | implicated via orthology, IEA based on ATP7A (Hsa); IEA based on ATP7 (Dme), ATP7A (Hsa), CCC2 (Sce), atp7a (Dre), cua-1 (Cel
